activin receptor antagonist activity (GO:0038102)
Mus musculus, miEAA, GO Annotations indirect mature

microRNAs (1):
- mmu-miR-124-3p
